Disease: sclerosteosis 1
Species: Homo sapiens
Database: Rat Genome Database disease ontology annotations
Description: A sclerosteosis that has material basis in homozygous mutation in the SOST gene on chromosome 17q21.
Identifier: DOID:0060756
Synonyms: SOST1
Parent terms: is a sclerosteosis; is a SOST-related sclerosing bone dysplasia
Evidence codes: IAGP association of genotype and phenotype; ISS sequence or structural similarity

Genes annotated directly (1):
- SOST (sclerostin): IAGP from ClinVar; IAGP from OMIM; IAGP from ClinVar PMID:11179006; 4 more
